# TFAP2B (transcription factor AP-2 beta)

Organism: Homo sapiens
Source: ChEA3 tissue library, urinary
Content: genes co-expressed with the factor in samples of this tissue

Co-expressed genes (300):
SOSTDC1, THRA, CASR, AQP4, FABP3P2, H4C12, MTND3P19, CPEB4, RP3-437C15.1, MTND5P10, AC092573.2, SDC4P, IDH2, NUDT4B, NUDT4P2, UROC1, RPS20P35, MTCO1P4, HS6ST1P1, WNK4, POTEKP, COX6CP16, CPEB3, RP11-471J7.1, PPP1R1A,
AC079150.2, RP11-514O12.4, FAM81A, COX5BP1, MTRNR2L13, PKMP4, RP3-432I18.1, RP11-23F23.3, RP11-30M20.1, RP11-438L7.3, HMGB1P30, KRT8P24, MTCYBP5, NDUFB9P2, ALDOAP2, KRT8P10, COX6CP10, DMRTC1B, RP11-137N23.1, RP3-406A7.3, AC111200.7, BTBD10P1, RP11-524L6.2, RP1-101G11.2, MTND5P29,
KCNJ5, SOCS5P5, PRR13P4, BRWD1P1, RANP4, SLC25A5P8, RP11-480I12.2, MTCYBP19, ATP5F1BP1, AC013470.6, CALM2P3, UBBP3, MTATP6P14, MTRNR2L3, RP13-75G22.1, ARL6IP1P1, ALDOAP1, MTCO1P8, AC092638.2, TECRP2, NPM1P49, AFG3L2P1, MTCYBP4, UBE2HP1, TMED10P1,
RP11-123M21.2, CDV3P1, MAPRE1P1, IMMTP1, RPL17P51, PRPF38AP1, CHCHD3P3, RP11-229A12.2, AC005077.7, HNRNPA1P46, CTB-158E9.2, RP11-572M11.2, RP6-29D12.3, ACTG1P21, RP1-146I3.1, R3HDM2P2, ACTG1P17, CBX3P4, HSPA1L, EIF5P1, RP1-91J24.1, CTA-714B7.4, RP11-641A6.5, RP11-164H5.1, RP11-804H8.5,
RP5-837J1.1, RP11-154D3.1, RPLP1P11, RP11-490K7.1, DNAJA1P5, MTCYBP7, PSMC1P8, RPL19P14, KCNA4, NUCKS1P1, PTMAP2, RP6-218J18.2, SRPK2P1, GOT2P2, CHCHD3P1, RP11-411B10.8, MTCO1P35, KB-1205A7.1, LETM1P2, PHOX2A, RP11-829H16.2, DMRTC1, RP11-386M24.4, AC099535.4, NPM1P6,
PKMP2, WASF4P, PKP4, RP1-182O16.1, RP4-791C19.1, ABCF2P1, DNAJB1P1, ATP5F1AP7, RP11-32B5.1, MTND4P14, RP13-347D8.1, RP3-417G15.1, UBBP4, AC009502.1, RP4-570O12.2, AC010095.6, RP11-147K6.2, AC079305.5, ZFYVE9P1, RP11-467L13.4, SEPTIN7P7, CTNNA1P1, AC007238.1, RP11-555H23.1, RPL34P33,
RP1-136J15.5, RP11-295H24.3, DPH3P1, ACADL, ABCD1P5, RP11-672L10.5, PTMAP8, CTD-2200P10.1, RPL7P5, RP11-30K9.7, PGK1P2, HSPA8P14, RP11-325P15.2, RP11-185N2.1, HSP90AB7P, SUCLA2P3, AC004854.5, RP11-161H23.10, YWHAQP7, HMGN2P22, RP11-286H14.4, RPL30P14, ANP32BP3, RP11-956A19.1, RPL35P5,
RPL17P20, AC068137.13, USP9YP21, UBBP1, STK24P1, RP11-641C17.1, ANP32BP1, ATP5MC2P1, SCDP1, CTD-2538A21.1, RPS23P7, RP11-124D2.7, CTB-95D12.1, CYCSP42, RP11-759L5.2, PTP4A1P2, RPS4XP10, SNAP23P1, AC005534.6, RP11-536C10.11, CTC-471J1.10, RP11-204K16.1, RP11-126D17.1, RPS15AP9, PTBP1P,
MT1P3, LGMNP1, KLHL32, ATP4A, RP4-803A2.1, RPS4XP3, VWA8P1, AC005795.1, RP11-1217F2.1, DYNLL1P3, PNKDP1, ACTBL2, HSP90AB6P, RP11-77P16.1, FOLH1, RP11-542E6.3, GABRA2, RPS17P2, RP11-129H15.4, HNRNPKP1, PDIA3P1, PGAM1P2, SEC62, HNRNPA1P43, HNRNPA1P18,
B3GNT2P1, CTB-85P21.1, VTI1BP1, THAP12P6, ATP5MC1P6, CYP2D7, PAX4, PTMAP1, RP11-92C4.4, RP11-85G20.2, KRT18P43, RPS4XP17, POTEJ, H3-5, NPM1P43, TMIE, CSNK1A1L, SEPTIN7P8, RP11-8J9.5, RP3-393P12.1, ST13P18, AP000568.2, BMPR1AP1, HNRNPH1P2, COP1P1,
MTCO1P45, RP11-430C1.2, RP11-352B15.5, CTC-512J14.7, RP11-96C23.12, RP11-166J22.1, DAZAP2P1, ATP5PBP7, BTF3L4P3, MRPL2P1, RP11-265B8.5, RP11-643G16.3, NTRK1, RP11-342M1.7, AC004920.2, SDAD1P2, ZFAND6P1, ACTR3P3, RP11-676M6.1, HSP90AA6P, ACTBP11, EEF1B2P6, GRK6P1, PPATP1, EEF1B2P2,
RP11-74E24.2, RP11-343B5.1, SLC25A5P5, TREML2, CLIC4P1, RP11-538P18.1, RBMY2FP, COPS5P1, NPM1P8, FRG1, RPS7P6, RPL18P13, RAP1BP1, PKP4P1, AC016716.1, RP11-548K23.11, RP1-144F13.4, THAP12P9, RP11-51O6.1, AC108039.1, RPL5P29, RP11-252I13.1, MTATP6P11, RPS7P11, HNRNPA3P1
